Organism: Schizosaccharomyces pombe
Source: PomBase single-locus phenotype annotations

Genes whose perturbation gives this phenotype (4):
- ura1 (bifunctional carbamoyl-phosphate synthase/aspartate carbamoyltransferase Ura1): ura1delta (deletion, cell growth assay) PMID:28345447
- ura5 (orotate phosphoribosyltransferase Ura5): ura5delta (deletion, cell growth assay) PMID:28345447
- ura2 (dihydroorotase Ura2): ura2delta (deletion, cell growth assay) PMID:28345447
- ura4 (orotidine 5'-phosphate decarboxylase Ura4): ura4delta (deletion, cell growth assay) PMID:28345447

Phenotype: sensitive to urea
A phenotype observed in the vegetative growth phase of the life cycle in which cells show increased sensitivity to urea. Cells stop growing (and may die) at a concentration of urea that allows wild type cells to grow.
Identifier: FYPO:0006016
Synonyms: hypersensitive to urea; sensitive to urea during vegetative growth
Parent terms: is a increased sensitivity to chemical during vegetative growth
